Gene set: Cell Junction Organization (GO:0034330)
Species: Homo sapiens
Database: Enrichr library GO Biological Process 2026
Set type: genes annotated to a Gene Ontology biological process
Resource: http://www.geneontology.org/

Genes (78):
AGRN, AJM1, APBB2, APP, C1QA, CAPZA1, CBLN1, CBLN2, CDC42, CHRNA7, CLDN1, CLDN19, CLDN3, CLDN7, CNTN2, CNTN4, CNTN6, CTNND2, CXADR, DVL1, ELFN1, GRHL2, GRM5, HMCN2, L1CAM,
LIMS1, LIMS2, LRP4, MAPT, MARVELD2, MARVELD3, MYO9A, MYOT, NBEA, NLGN2, NLGN3, NLGN4X, OCLN, OPHN1, PAK3, PCDHGC4, PCDHGC5, PIN1, PKHD1, PPFIA1, PPFIA2, PPFIA3, PPFIA4, PRKCI, PRRT1,
PSEN1, PTK7, RAB39B, RAB8B, RHOA, SEMA3E, SH3BP1, SHANK1, SHANK2, SHANK3, SLC6A1, SLC8A2, SLC8A3, SMAD3, SNCA, SNCB, SNCG, SYN1, SYN2, SYN3, TGFB1, TGFB2, TGFB3, TJP1, TJP2,
TJP3, VMP1, WNT7B
